Signature: Lymphoma_Huang02_10genes
Species: Homo sapiens
Database: GeneSigDB
Description: Table 3. The 10 genes most differentially expressed between the t(14; 18)-positive and t(14; 18)-negative cases of GCBL-DLBCL
Tissue: Lymphoma
Study organism: Human
Platform: Custom cDNA Array
Source paper: PMID 11895757, Table31

Genes (6):
LDHB, PPP2R1B, RPL27, IMPDH2, GPCPD1, EWSR1
